# FOXP3 (forkhead box P3)

Organism: Homo sapiens
Source: DoRothEA, low-confidence levels D and E
Confidence scale: A (highest, curated) to E (lowest, predicted from motifs or co-expression)

Confidence D, negative mode of regulation (2):
- BRCA1 (BRCA1 DNA repair associated)
- IL2 (interleukin 2)

Confidence D, positive mode of regulation (10):
- ZNF205 (zinc finger protein 205)
- TLR10 (toll like receptor 10)
- SATB1 (SATB homeobox 1)
- IL2RA (interleukin 2 receptor subunit alpha)
- CDKN1A (cyclin dependent kinase inhibitor 1A)
- IL10 (interleukin 10)
- ERBB2 (erb-b2 receptor tyrosine kinase 2)
- USP21 (ubiquitin specific peptidase 21)
- CCR4 (C-C motif chemokine receptor 4)
- IFNG (interferon gamma)
